# 17875932-Table5

Organism: Homo sapiens
Source: Harmonizome dataset GeneSigDB Published Gene Signatures
Set type: PubMedID
Association: gene-PubMedID associations by PubMedID of publication reporting gene signature
Measurement: association by data aggregation

Genes (38):
- SMO (smoothened, frizzled class receptor)
- PTGR1 (prostaglandin reductase 1)
- EPS8 (EGFR pathway substrate 8, signaling adaptor)
- SLC6A20 (solute carrier family 6 member 20)
- APOE (apolipoprotein E)
- CPNE5 (copine 5)
- HMGCS2 (3-hydroxy-3-methylglutaryl-CoA synthase 2)
- GSTA4 (glutathione S-transferase alpha 4)
- CA8 (carbonic anhydrase 8 (inactive))
- SOX4 (SRY-box transcription factor 4)
- FMO1 (flavin containing dimethylaniline monoxygenase 1)
- PRKD3 (protein kinase D3)
- TGM2 (transglutaminase 2)
- DOCK10 (dedicator of cytokinesis 10)
- HOXA9 (homeobox A9)
- MEST (mesoderm specific transcript)
- PHLDA2 (pleckstrin homology like domain family A member 2)
- LGALS1 (galectin 1)
- CDC42EP3 (CDC42 effector protein 3)
- TMSB10 (thymosin beta 10)
- GRB10 (growth factor receptor bound protein 10)
- PHGDH (phosphoglycerate dehydrogenase)
- SERPINB2 (serpin family B member 2)
- PPBP (pro-platelet basic protein)
- CDA (cytidine deaminase)
- ALOX5 (arachidonate 5-lipoxygenase)
- CNN3 (calponin 3)
- CD81 (CD81 molecule)
- GDA (guanine deaminase)
- CPNE7 (copine 7)
- ARHGAP15 (Rho GTPase activating protein 15)
- NDRG2 (NDRG family member 2)
- GALNT7 (polypeptide N-acetylgalactosaminyltransferase 7)
- NUDT11 (nudix hydrolase 11)
- SLC6A13 (solute carrier family 6 member 13)
- NRIP3 (nuclear receptor interacting protein 3)
- SLAMF1 (signaling lymphocytic activation molecule family member 1)
- FAM174B (family with sequence similarity 174 member B)

Study: PMID:17875932
Link: http://genesigdb.org/genesigdb/signaturedetail.jsp?signatureId=17875932-Table5
